Organism: Homo sapiens
Source: miEAA, GO Annotations indirect mature

microRNAs (278):
hsa-let-7a-3p hsa-let-7b-3p hsa-let-7f-1-3p hsa-let-7f-2-3p hsa-miR-1-5p hsa-miR-100-5p hsa-miR-101-3p hsa-miR-103a-3p hsa-miR-106a-5p hsa-miR-106b-5p hsa-miR-107 hsa-miR-10a-5p hsa-miR-10b-3p hsa-miR-10b-5p hsa-miR-1179 hsa-miR-1185-1-3p hsa-miR-1185-2-3p hsa-miR-1236-3p hsa-miR-124-3p hsa-miR-1245b-3p hsa-miR-1246 hsa-miR-1250-3p hsa-miR-1252-5p hsa-miR-1267 hsa-miR-127-5p
hsa-miR-1270 hsa-miR-1277-3p hsa-miR-1277-5p hsa-miR-129-5p hsa-miR-1290 hsa-miR-1303 hsa-miR-130a-3p hsa-miR-130b-3p hsa-miR-1323 hsa-miR-134-3p hsa-miR-137-3p hsa-miR-142-3p hsa-miR-144-3p hsa-miR-1468-3p hsa-miR-148b-3p hsa-miR-153-5p hsa-miR-1539 hsa-miR-154-3p hsa-miR-155-5p hsa-miR-17-5p hsa-miR-183-5p hsa-miR-186-5p hsa-miR-18a-5p hsa-miR-18b-5p hsa-miR-190a-3p
hsa-miR-1913 hsa-miR-192-5p hsa-miR-193b-3p hsa-miR-19a-3p hsa-miR-19b-3p hsa-miR-203a-3p hsa-miR-2053 hsa-miR-2054 hsa-miR-20a-5p hsa-miR-20b-5p hsa-miR-210-3p hsa-miR-210-5p hsa-miR-2110 hsa-miR-2113 hsa-miR-2115-3p hsa-miR-214-3p hsa-miR-215-5p hsa-miR-218-5p hsa-miR-22-3p hsa-miR-223-5p hsa-miR-24-3p hsa-miR-2467-3p hsa-miR-25-3p hsa-miR-26b-5p hsa-miR-27a-5p
hsa-miR-29a-3p hsa-miR-29b-2-5p hsa-miR-29b-3p hsa-miR-29c-3p hsa-miR-300 hsa-miR-301a-3p hsa-miR-301b-3p hsa-miR-302a-5p hsa-miR-30b-3p hsa-miR-3121-5p hsa-miR-3133 hsa-miR-3153 hsa-miR-3154 hsa-miR-3157-5p hsa-miR-3167 hsa-miR-3171 hsa-miR-3179 hsa-miR-32-3p hsa-miR-32-5p hsa-miR-324-3p hsa-miR-335-3p hsa-miR-335-5p hsa-miR-33b-3p hsa-miR-33b-5p hsa-miR-342-3p
hsa-miR-3611 hsa-miR-3613-5p hsa-miR-3619-5p hsa-miR-3621 hsa-miR-3622a-3p hsa-miR-3622b-3p hsa-miR-363-3p hsa-miR-3646 hsa-miR-3658 hsa-miR-365a-3p hsa-miR-3662 hsa-miR-3666 hsa-miR-3667-3p hsa-miR-367-3p hsa-miR-3682-5p hsa-miR-373-3p hsa-miR-374a-5p hsa-miR-374b-5p hsa-miR-375-3p hsa-miR-377-3p hsa-miR-379-3p hsa-miR-381-3p hsa-miR-3924 hsa-miR-4271 hsa-miR-4295
hsa-miR-4325 hsa-miR-4330 hsa-miR-4422 hsa-miR-4453 hsa-miR-4471 hsa-miR-449b-3p hsa-miR-449c-3p hsa-miR-4503 hsa-miR-4504 hsa-miR-4510 hsa-miR-4517 hsa-miR-4531 hsa-miR-4536-5p hsa-miR-4538 hsa-miR-454-3p hsa-miR-455-3p hsa-miR-4635 hsa-miR-4640-5p hsa-miR-4641 hsa-miR-4643 hsa-miR-466 hsa-miR-4666a-3p hsa-miR-4667-5p hsa-miR-4668-5p hsa-miR-4671-3p
hsa-miR-4683 hsa-miR-4690-3p hsa-miR-4691-3p hsa-miR-4698 hsa-miR-4700-5p hsa-miR-4714-3p hsa-miR-4725-3p hsa-miR-4725-5p hsa-miR-4726-5p hsa-miR-4734 hsa-miR-4735-3p hsa-miR-4749-3p hsa-miR-4750-3p hsa-miR-4775 hsa-miR-4781-3p hsa-miR-4786-3p hsa-miR-4789-3p hsa-miR-483-3p hsa-miR-485-3p hsa-miR-487a-3p hsa-miR-5007-3p hsa-miR-5010-3p hsa-miR-5011-5p hsa-miR-504-5p hsa-miR-505-3p
hsa-miR-506-5p hsa-miR-509-3p hsa-miR-511-3p hsa-miR-515-3p hsa-miR-5197-3p hsa-miR-519d-3p hsa-miR-519e-3p hsa-miR-526b-3p hsa-miR-539-3p hsa-miR-542-3p hsa-miR-548a-3p hsa-miR-548aj-5p hsa-miR-548ar-3p hsa-miR-548av-3p hsa-miR-548aw hsa-miR-548az-3p hsa-miR-548e-3p hsa-miR-548f-3p hsa-miR-548f-5p hsa-miR-548g-5p hsa-miR-548o-3p hsa-miR-548x-5p hsa-miR-5580-3p hsa-miR-5583-3p hsa-miR-5680
hsa-miR-5685 hsa-miR-571 hsa-miR-574-5p hsa-miR-603 hsa-miR-6073 hsa-miR-6077 hsa-miR-6127 hsa-miR-6129 hsa-miR-6130 hsa-miR-6133 hsa-miR-620 hsa-miR-621 hsa-miR-622 hsa-miR-624-3p hsa-miR-627-5p hsa-miR-642a-3p hsa-miR-642b-3p hsa-miR-649 hsa-miR-6507-5p hsa-miR-6510-5p hsa-miR-6516-3p hsa-miR-6516-5p hsa-miR-656-3p hsa-miR-670-3p hsa-miR-6730-3p
hsa-miR-6733-5p hsa-miR-6734-3p hsa-miR-6739-5p hsa-miR-6740-3p hsa-miR-6748-5p hsa-miR-6759-5p hsa-miR-6760-5p hsa-miR-6762-5p hsa-miR-6765-3p hsa-miR-6768-5p hsa-miR-6770-5p hsa-miR-6780b-5p hsa-miR-6792-5p hsa-miR-6793-5p hsa-miR-6801-3p hsa-miR-6810-3p hsa-miR-6823-5p hsa-miR-6835-3p hsa-miR-6845-5p hsa-miR-6852-5p hsa-miR-6867-5p hsa-miR-6870-3p hsa-miR-6873-5p hsa-miR-6878-5p hsa-miR-7109-3p
hsa-miR-7151-5p hsa-miR-744-5p hsa-miR-758-3p hsa-miR-761 hsa-miR-767-5p hsa-miR-7703 hsa-miR-7843-3p hsa-miR-7848-3p hsa-miR-7851-3p hsa-miR-7852-3p hsa-miR-8059 hsa-miR-8068 hsa-miR-8073 hsa-miR-8076 hsa-miR-8081 hsa-miR-8086 hsa-miR-8089 hsa-miR-8485 hsa-miR-873-5p hsa-miR-876-5p hsa-miR-888-3p hsa-miR-92a-3p hsa-miR-92b-3p hsa-miR-93-5p hsa-miR-937-5p
hsa-miR-942-5p hsa-miR-9500 hsa-miR-98-3p

microRNA set: oxysterol binding (GO:0008142)
